Gene list: regulation of organ growth
Species: Homo sapiens
Database: Harmonizome dataset GO Biological Process Annotations 2023
Description: Any process that modulates the frequency, rate or extent of growth of an organ of an organism. (Gene Ontology, GO_0046620)
Link: http://amigo.geneontology.org/amigo/term/GO_0046620
Set type: biological process
Association: gene-biological process associations from curated gene annotations
Measurement: association by literature curation

Genes (9):
- DUSP6 (dual specificity phosphatase 6)
- LATS1 (large tumor suppressor kinase 1)
- LATS2 (large tumor suppressor kinase 2)
- PTEN (phosphatase and tensin homolog)
- SLC6A4 (solute carrier family 6 member 4)
- SOD1 (superoxide dismutase 1)
- WWC1 (WW and C2 domain containing 1)
- WWC2 (WW and C2 domain containing 2)
- WWC3 (WWC family member 3)
